negative regulation of transcription by RNA polymerase III
Xenopus tropicalis, Gene Ontology annotations

Any process that stops, prevents, or reduces the frequency, rate or extent of transcription mediated by RNA polymerase III.

Identifier: GO:0016480
Synonyms: down regulation of transcription from RNA polymerase III promoter; down-regulation of transcription from RNA polymerase III promoter; downregulation of transcription from RNA polymerase III promoter; negative regulation of transcription from Pol III promoter; negative regulation of transcription from RNA polymerase III promoter
Parent terms: is a regulation of transcription by RNA polymerase III; is a negative regulation of DNA-templated transcription
Regulates: negatively regulates transcription by RNA polymerase III
Aspect: biological process
Evidence codes: IBA biological aspect of ancestor; IEA electronic annotation

Genes annotated directly (1):
- maf1 (MAF1 homolog, negative regulator of RNA polymerase III): acts upstream of or within, IEA | involved in, IBA
